# amphid sensillum

Organism: Caenorhabditis elegans
Source: Alliance of Genome Resources curated wild-type expression
Further genes annotated only to more specific terms: 963

Bilaterally symmetric chemosensory specializations located on the two lateral lips in the head involving a large hole in the anterior cuticle.

Genes expressed here (2):
- ins-2 (putative insulin-like peptide beta-type 2): (Nematoda Life Stage, in situ reporter) PMID:11274053
- osm-5 (Intraflagellar transport protein 88 homolog): (Nematoda Life Stage, in situ reporter) PMID:11290289

Identifier: WBbt:0005391
Parent terms: is a sensillum
Child terms with annotated genes: amphid right sensillum (734); amphid neuron (921); amphid left sensillum (735)
